Set: DG(16:0/0:0/22:1n9)
Species: Homo sapiens
Database: Harmonizome dataset HMDB Metabolites of Enzymes
Link: http://www.hmdb.ca/metabolites/HMDB56020
Set type: metabolite
Association: protein-metabolite associations by manual literature curation
Measurement: association by literature curation

Genes (108):
- AGK (acylglycerol kinase)
- AKAP13 (A-kinase anchoring protein 13)
- ARAF (A-Raf proto-oncogene, serine/threonine kinase)
- ARHGAP29 (Rho GTPase activating protein 29)
- ARHGAP45 (Rho GTPase activating protein 45)
- ARHGEF2 (Rho/Rac guanine nucleotide exchange factor 2)
- ARHGEF28 (Rho guanine nucleotide exchange factor 28)
- AWAT1 (acyl-CoA wax alcohol acyltransferase 1)
- AWAT2 (acyl-CoA wax alcohol acyltransferase 2)
- BRAF (B-Raf proto-oncogene, serine/threonine kinase)
- CDC42BPA (CDC42 binding protein kinase alpha)
- CDC42BPB (CDC42 binding protein kinase beta)
- CDC42BPG (CDC42 binding protein kinase gamma)
- CDIPT (CDP-diacylglycerol--inositol 3-phosphatidyltransferase)
- CDS1 (CDP-diacylglycerol synthase 1)
- CDS2 (CDP-diacylglycerol synthase 2)
- CEL (carboxyl ester lipase)
- CHPT1 (choline phosphotransferase 1)
- CIT (citron rho-interacting serine/threonine kinase)
- DAGLA (diacylglycerol lipase alpha)
- DAGLB (diacylglycerol lipase beta)
- DEF8 (differentially expressed in FDCP 8 homolog)
- DGAT1 (diacylglycerol O-acyltransferase 1)
- DGAT2 (diacylglycerol O-acyltransferase 2)
- DGAT2L6 (diacylglycerol O-acyltransferase 2 like 6)
- DGKA (diacylglycerol kinase alpha)
- DGKB (diacylglycerol kinase beta)
- DGKD (diacylglycerol kinase delta)
- DGKE (diacylglycerol kinase epsilon)
- DGKG (diacylglycerol kinase gamma)
- DGKH (diacylglycerol kinase eta)
- DGKI (diacylglycerol kinase iota)
- DGKK (diacylglycerol kinase kappa)
- DGKQ (diacylglycerol kinase theta)
- GAL3ST1 (galactose-3-O-sulfotransferase 1)
- GMIP (GEM interacting protein)
- KSR1 (kinase suppressor of ras 1)
- KSR2 (kinase suppressor of ras 2)
- LIPC (lipase C, hepatic type)
- LIPE (lipase E, hormone sensitive type)
- LIPF (lipase F, gastric type)
- LIPG (lipase G, endothelial type)
- LPL (lipoprotein lipase)
- MOGAT1 (monoacylglycerol O-acyltransferase 1)
- MOGAT2 (monoacylglycerol O-acyltransferase 2)
- MOGAT3 (monoacylglycerol O-acyltransferase 3)
- MYO9B (myosin IXB)
- PCYT1A (phosphate cytidylyltransferase 1A, choline)
- PGS1 (phosphatidylglycerophosphate synthase 1)
- PITPNM1 (phosphatidylinositol transfer protein membrane associated 1)
- PLCB1 (phospholipase C beta 1)
- PLCB2 (phospholipase C beta 2)
- PLCB3 (phospholipase C beta 3)
- PLCB4 (phospholipase C beta 4)
- PLCD1 (phospholipase C delta 1)
- PLCD3 (phospholipase C delta 3)
- PLCD4 (phospholipase C delta 4)
- PLCE1 (phospholipase C epsilon 1)
- PLCG1 (phospholipase C gamma 1)
- PLCG2 (phospholipase C gamma 2)
- PLCH1 (phospholipase C eta 1)
- PLCH2 (phospholipase C eta 2)
- PLCZ1 (phospholipase C zeta 1)
- PLEKHM1 (pleckstrin homology and RUN domain containing M1)
- PLEKHM3 (pleckstrin homology domain containing M3)
- PLPP1 (phospholipid phosphatase 1)
- PLPP2 (phospholipid phosphatase 2)
- PLPP3 (phospholipid phosphatase 3)
- PNLIP (pancreatic lipase)
- PNLIPRP1 (pancreatic lipase related protein 1)
- PNLIPRP2 (pancreatic lipase related protein 2 (gene/pseudogene))
- PNLIPRP3 (pancreatic lipase related protein 3)
- PNPLA2 (patatin like domain 2, triacylglycerol lipase)
- PNPLA3 (patatin like domain 3, 1-acylglycerol-3-phosphate O-acyltransferase)
- PNPLA4 (patatin like domain 4, phospholipase and triacylglycerol lipase)
- PRKCA (protein kinase C alpha)
- PRKCB (protein kinase C beta)
- PRKCD (protein kinase C delta)
- PRKCE (protein kinase C epsilon)
- PRKCG (protein kinase C gamma)
- PRKCH (protein kinase C eta)
- PRKCI (protein kinase C iota)
- PRKCQ (protein kinase C theta)
- PRKCZ (protein kinase C zeta)
- PRKD1 (protein kinase D1)
- PRKD2 (protein kinase D2)
- PRKD3 (protein kinase D3)
- RAF1 (Raf-1 proto-oncogene, serine/threonine kinase)
- RAPGEF2 (Rap guanine nucleotide exchange factor 2)
- RASGRP1 (RAS guanyl releasing protein 1)
- RASGRP2 (RAS guanyl releasing protein 2)
- RASGRP4 (RAS guanyl releasing protein 4)
- RASSF1 (Ras association domain family member 1)
- ROCK1 (Rho associated coiled-coil containing protein kinase 1)
- ROCK2 (Rho associated coiled-coil containing protein kinase 2)
- SGMS1 (sphingomyelin synthase 1)
- SGMS2 (sphingomyelin synthase 2)
- SLC27A1 (solute carrier family 27 member 1)
- STAC3 (SH3 and cysteine rich domain 3)
- TNS2 (tensin 2)
- TRPC3 (transient receptor potential cation channel subfamily C member 3)
- TRPC6 (transient receptor potential cation channel subfamily C member 6)
- TRPC7 (transient receptor potential cation channel subfamily C member 7)
- UNC13A (unc-13 homolog A)
- UNC13B (unc-13 homolog B)
- UNC13C (unc-13 homolog C)
- VAV2 (vav guanine nucleotide exchange factor 2)
- VAV3 (vav guanine nucleotide exchange factor 3)
